HIF1A (hypoxia inducible factor 1 subunit alpha)
Homo sapiens, ChEA3 tissue library, adipose

Content: genes co-expressed with the factor in samples of this tissue

Co-expressed genes (300):
CALU, FKBP10, IKBIP, TLCD3A, ARSJ, RAI14, P4HA1, DDAH1, MINAR1, TPBG, NUDT11, DEPDC7, NCS1, TMEM263, CHPF2, CKAP4, LMAN1, ELOVL4, GPX8, BAG2, TSPAN5, FN1, SEC61A1, ARMCX2, P4HA2,
P3H3, BASP1, POGLUT2, COPB2, PLOD1, TMED3, SEC24D, ALDH18A1, IGF2BP2, NIBAN2, P3H1, VDR, COL1A2, PTK7, MTHFD1L, PLIN3, TRAM2, UCK2, TWSG1, PDIA5, ITGA5, TUSC3, P3H4, KDM5B, OSTC,
SERPINH1, KIF3C, FKBP14, ERCC2, DZIP1, LAYN, TMEM171, PANX1, MEIS3, ADAM9, FAS, MINPP1, YIPF5, POPDC3, MTHFD2, P4HA3, GARS1, MRC2, BCAT1, GPSM1, PYCR1, ZFP69B, SLC35B2, TPM2, RAB34,
SLC16A3, B3GNT9, C12orf75, SAMD15, CERCAM, LRRC42, SCRN1, FRMD6, ZNF497, RAB23, CBARP, ZNF425, EMILIN1, HSPA13, CDH11, FLNC, FOXD1, CCNE1, P4HB, PDLIM4, MCFD2, LRP12, TPM4, STT3A, ZNF286A,
BRSK1, LRRC8E, EPRS1, ANKRD34A, NAT14, SH3BP4, EVA1A, KCTD17, IFNWP19, LOXL1, PRKCA, WNT5A, GPR176, CCDC8, TXNDC5, VASN, DDOST, ULBP2, RAB11FIP5, NSF, CPLANE2, MORF4L2, MAGED1, PTGS1, UGDH,
KCNK2, G3BP2, FAF2, GALNT10, TARS1, COL3A1, LRRC59, QSOX1, UBFD1, FIBCD1, HOMER1, PRMT6, TNFRSF10B, EXT2, PCDHGB4, FOXL1, GALNT2, TRPV4, SPOCK1, WNT5B, PDIA6, JAM3, COPB1, MSANTD3, BEND6,
SLC1A1, LOX, HHIPL1, SMIM13, COL6A2, MYDGF, PPAT, SSR3, VEPH1, BAX, SLC38A2, CLIC4, SLC2A10, MMP14, ZNF668, SHMT2, TMED7, ADAM10, PDIA4, NAB2, MBOAT2, MB21D2, SGMS2, REXO2, SEC14L2,
UBE2Z, FAM3C2P, ZNF215, ARSB, LPAR1, GALNT5, NRSN2, CANT1, CLEC11A, SRPK1, PTTG1IP, WDR1, SAP30, AFAP1, FAP, CNN2, GOLM1, STK17A, ZNF229, KDELR2, FHOD3, EMC1, TNFRSF12A, IL36R, THBS1,
TXLNA, PIP5K1A, MOXD1, TGFBI, NREP, DCAF13, POFUT2, SLC16A1, TRAF4, THSD4, IPO7, MPZL1, GPX7, SLC7A1, RIN1, HS3ST3A1, ALPK2, TIMP1, CNTNAP1, TMTC3, PFKM, PFN2, TBL2, NXN, RELL2,
NCDN, C9orf50, SOX12, MBOAT7, SNX25, LTBP1, TMEM217, SCN8A, SMARCA1, RCN3, AMPD2, SLC35F2, NEK6, MTCL1, MYOF, ULBP1, NIPSNAP1, C8orf88, RCN1, CREB3L1, YEATS2, PVR, MYO1E, FAM167A, GPRIN1,
NT5DC2, NNMT, PFKP, GRIN2D, ENTPD7, IER5L, ZMAT3, SPDL1, POLR3D, COL5A2, GNPNAT1, CTPS1, CYP1B1, DNAJC12, DPY19L1, CALR, TWNK, NOMO1, PLXNA1, LMO7, FZD1, SPTY2D1, OSBPL3, LOXL2, SERP2,
KTI12, HS3ST3B1, JPT1, SEC31A, PLOD3, MAGED4B, TOR1A, SDC4, KLF16, ATP8B2, FAM114A1, MARS1, NIPA2, CBS, KCTD5, LRRC8D, FEZ1, COL6A1, SLC9D1, FKRP, PARPBP, LOXL3, PCDHGB5, ZNF239, RRBP1
